Organism: Candidozyma auris
Source: Gene Ontology annotations
Aspect: cellular component
Evidence codes: IEA electronic annotation

Genes annotated directly: located in, IEA (13):
B9J08_000444, PGA4, B9J08_000529, B9J08_004948, ACT1, B9J08_005213, B9J08_001177, B9J08_000614, B9J08_004240, B9J08_000258, B9J08_004691, B9J08_002147, B9J08_002223

Further genes annotated to more specific terms (1):
- B9J08_002401

GO term: prospore membrane
The prospore membrane is a double-membraned structure that extends from the cytoplasmic face of the spindle pole bodies to encompass the spindle pole bodies and the four nuclear lobes that are formed during meiosis. It helps isolate the meiotic nuclei from the cytoplasm during spore formation and serves as a foundation for the formation of the spore walls. An example of this component is found in Schizosaccharomyces pombe.
Identifier: GO:0005628
Synonyms: ascospore-type prospore membrane; FSM
Parent terms: is a membrane; part of ascospore-type prospore
Child terms with annotated genes: prospore membrane leading edge (1); prospore membrane spindle pole body attachment site (1)
